Set: decreased circulating estradiol level
Species: Mus musculus (genes given as human orthologs)
Database: Harmonizome dataset MPO Gene-Phenotype Associations
Description: less than the normal blood concentration of this most potent naturally occurring estrogen in mammals (Mammalian Phenotype Ontology, MP_0005181)
Link: http://www.informatics.jax.org/searches/Phat.cgi?id=MP:0005181
Set type: phenotype
Association: gene-phenotype associations from phenotyping studies of knockout mice
Measurement: association by various assays depending on phenotype

Genes (21):
ABCA1, CLOCK, CYP19A1, DDR2, ESR1, FSHR, GHR, GNRHR, INHBA, IRS2, KISS1, KISS1R, LHB, LHCGR, LHX9, NCOA3, PRL, PRLR, SAFB, SGPL1, TIPARP
